Gene set: P31FUJ
Species: Homo sapiens
Database: Harmonizome dataset CCLE Cell Line Gene Mutation Profiles
Set type: cell line
Association: gene-cell line associations by mutation of gene in cell line
Measurement: gene mutation by hybrid capture sequencing

Genes (147):
NEK3, CAMK1, TRIB3, MITF, PRKCB, DST, EPS15, SMAD7, EIF4E, RPS6KL1, MYH11, RASGRF2, CSNK1G3, REM1, PMS1, PCM1, IL17RD, PRKAA2, STAT5A, MAP3K20, CREBBP, BAX, FAAP20, CREB3L2, WIF1,
RUNX1, PTEN, DGKB, PMS2, EIF2AK4, KMT2A, TRIM28, CTBP2, INSRR, VEGFC, MAP2K3, ADGRB3, MAPK14, RECQL4, AKAP12, ARID1A, GUCY2C, CXCL12, ITGA10, LRRK2, BNIP3, TOP2A, NR3C1, FOXO1, TP53,
NCAM1, P2RX7, ABL2, KMT2C, RBPJ, NF2, ROCK1, GRK4, ATRX, PIK3C2G, ADAMTS18, MAP3K4, MECOM, TP63, MAPK4, CHRNA5, PRKDC, TRPS1, DYRK1A, DACH1, SPEN, BCL2A1, KAT6B, EIF4G1, NPR1,
ANGPTL4, NR1H2, PTGS2, LAMA1, MAML2, ALPK1, HNF1A, OSR1, CACNB2, LATS2, CDX2, EPHA4, TTN, MYLK, CDC42BPG, ATIC, ACVR2B, CSF1R, TEC, F12, PORCN, IRF4, AFF1, CLK4, FGFR3,
EGF, INHBA, PAX3, TAF1L, BCL9, EPHA6, BTRC, RAD51B, CYP2B6, CLTCL1, RIPK1, CAMK4, MAP4K4, AAK1, MET, BCL11A, EPHA7, ETV6, BLM, VEGFD, MRTFA, RAD21, FER, MAML3, RALBP1,
ING1, ERCC2, RB1, ILK, ROCK2, MAP3K5, FASN, FN1, GCNT2, RASA1, GRIA3, PIK3C2A, XPA, MAPKAPK3, ITPR2, NRAS, PDE4DIP, STK31, ADAM28, EPHA2, FLI1, ABI1
